Disease: Dejerine-Sottas Disease (disorder)
Species: Homo sapiens
Database: DisGeNET, curated associations
UMLS: C0011195
Class: Disease or Syndrome

Associated genes (7):
- MPZ (myelin protein zero): score 1.00; CTD, GENOMICS_ENGLAND, ORPHANET, UNIPROT; 13 papers
- PMP22 (peripheral myelin protein 22): score 1.00; CTD, GENOMICS_ENGLAND, ORPHANET, UNIPROT; 18 papers
- EGR2 (early growth response 2): score 0.94; CTD, GENOMICS_ENGLAND, ORPHANET, UNIPROT; 2 papers
- PRX (periaxin): score 0.78; CTD, GENOMICS_ENGLAND, ORPHANET; 2 papers
- GJB1 (gap junction protein beta 1): score 0.63; UNIPROT; 1 papers
- RFC1 (replication factor C subunit 1): score 0.30; CTD; 1 papers
- AMACR (alpha-methylacyl-CoA racemase): score 0.30; CTD; 1 papers
